Organism: Homo sapiens
Source: Rat Genome Database disease ontology annotations
Evidence codes: IAGP association of genotype and phenotype; IDA direct assay; IEP expression pattern

Genes annotated directly (8):
- FAS (Fas cell surface death receptor): IEP PMID:11185989
- FASLG (Fas ligand): IEP PMID:11185989
- FOXP3 (forkhead box P3): disease progression, IEP PMID:23628056
- GSTM1 (glutathione S-transferase mu 1): susceptibility, IAGP PMID:22537952
- GSTT1 (glutathione S-transferase theta 1): susceptibility, IAGP PMID:22537952
- HLA-DRB1 (major histocompatibility complex, class II, DR beta 1): susceptibility, IAGP PMID:21482926
- IL27 (interleukin 27): IEP PMID:33571934
- SOD2 (superoxide dismutase 2): IDA PMID:7964476

Disease: infectious mononucleosis
A viral infectious disease that results in inflammation, located in pharynx, has material basis in Human herpesvirus 4 (Lymphocryptovirus humangamma4) and has symptom fever, has symptom fatigue, has symptom lymphadenopathy, and has symptom splenomegaly.
Identifier: DOID:8568
Synonyms: Filatov's disease; gammaherpesviral mononucleosis; Glandular Fever; monocytic angina; mononucleosis; Pfeiffer's disease
Parent terms: is a lymphoproliferative syndrome; is a Epstein-Barr virus infectious disease; is a leukocyte disease
